microRNA set: NONMMUG012311
Species: Mus musculus
Database: miEAA, NPInter mature

microRNAs (4):
mmu-miR-665-3p mmu-miR-497a-5p mmu-miR-22-3p mmu-miR-449c-5p
